hsa-let-7g-3p
Homo sapiens, DIANA-TarBase v9

Targets supported by HITS-CLIP (1902):
CDC34, USP46, PSMA5, STRIP2, RAB2A, ENSG00000283782, BACE2, PAG1, PCYOX1, ENSG00000283321, S1PR2, TMC7, TRUB2, SLC44A2, ZDBF2, ZMIZ1, DNER, SLC32A1, TBCD, ARL4A, UNC45A, TXNRD3, TRIM33, RNF175, CSNK2A1,
CNTN1, GLS, ANK1, DNAJC21, DAPK1, TRUB1, NOVA2, TSC22D2, CTSH, NCKAP1, TBC1D1, PDS5B, ABI2, PFKL, ATP2B2, GNB4, CAMSAP2, SCN8A, CD4, KDM2B, SLC38A2, EZR, TXLNG, SLC25A46, GABBR2,
DNAJC12, ZNF652, SPON1, UNC80, MAP3K12, CDC42BPB, GPAT3, MET, PPP6R1, RPS5, RAB5A, TRIM45, CPEB2, MOSPD1, ST8SIA5, VARS1, SLITRK1, LAMC1, SYNCRIP, ARMCX1, MED13L, BMP8B, ARHGAP20, PAM, KIF1A,
VPS50, NR2F1, SVEP1, NUS1, ZNF570, H1-0, LNPK, AGAP3, KCND2, SMAD1, CHD8, STARD13, ATG7, ATP6V0A2, ARF6, UBQLN2, PPP1R17, CUL5, KIAA0825, SPAG9, PADI2, C1S, ATG101, FBXO34, GPR155,
SNRPD1, NBR1, MIDEAS, PTGDS, IFT81, GNAS, LPCAT1, SUSD6, VAV2, ACP2, ABTB3, CAMTA1, ERBIN, KCTD8, DCLRE1C, TTBK2, LRP1, VPS13A, HNRNPH2, RUFY1, ENSG00000284461, DDX5, MAP1A, HSDL1, RFFL,
ZBED6, OLFM4, TP53, MYL6B, MID1IP1, KCTD15, TRIP12, ZDHHC20, NEK6, ZNF773, RFX3, EPB41L4A, FGB, PAQR6, TRIO, DSEL, MAGI1, ANAPC7, MYL6, HSPE1-MOB4, MYO10, MAP3K1, PXDN, LSM14A, SNX3,
GABBR1, CCT6A, TMEM178B, TIA1, IBTK, TAF5, USP48, ENSG00000124593, DHPS, TAX1BP1, XK, PAQR8, UBE2N, PDCD6, HNRNPA2B1, RNF114, RPL4, MAP1B, S100A16, QRICH1, EPN2, MEGF11, PTP4A1, LETM1, GRIK3,
ABITRAM, HIPK1, CLK1, EBAG9, GMCL1, GXYLT1, ADGRL2, CHL1, MSH3, HNRNPUL2-BSCL2, DOCK5, SMAD2, KPNA5, MDGA2, ENSG00000283765, DDAH1, PSMC4, TENM2, CAMKK2, NRP1, SSR3, LRRC58, APOC2, SNAP91, ZNF622,
MOGS, ENSG00000290263, ALDH1A1, FGL2, PHF8, CORO1C, TUBGCP2, C8orf88, WDR5, MICOS13, DOCK3, HCFC2, IPO7, YIPF3, EFNA1, ARID4B, DACT3, ASAP2, MRPS28, NAMPT, HCFC1, C5orf24, SORT1, ST18, SLC25A19,
SREBF2, TUSC1, DHX9, SSU72, FAM13B, EVI5L, GBA1, TBC1D32, TMSB4X, PRDM16, STYX, RBM5, CYB561, TBCC, FUNDC1, ATP8A1, DOP1B, ARHGAP26, MADD, FOCAD, CAMSAP1, ITPRID2, CSNK2A2, WBP11, PCDH20,
RCC1, SRSF1, SRSF5, STRN, SLC30A6, PRPF38B, PDPK1, EML2, SCP2, GOSR1, ZER1, ENSG00000290315, NCOA2, INO80D, NID1, ERCC6L2, HIPK2, EIF3K, PSMC2, STX16-NPEPL1, PRR12, SPTBN1, ANO4, CPSF6, ATP6V1H,
WWC2, ANKFY1, ARIH1, IGSF9B, ZNF407, KCNK1, RHOBTB2, RUNX1T1, KCNS1, TOMM70, TMEM9B, PGBD5, VPS13B, SRSF10, SIN3A, PYGB, ENSG00000197991, SPEF2, B3GALT5, E2F5, WLS, NAV1, RNF19A, USP15, FBXO41,
P4HA1, TRIM59-IFT80, WAPL, KLHL9, UTP20, DHX36, COX7A2, FNDC3A, WDR1, ZC3H13, TMEM170B, ZMYM4, MYO6, KBTBD6, ETV3, SMNDC1, TRIM24, ZBTB20, UBE2E1, CEP43, GLUD1, ENSG00000254536, PDK2, MYO19, DCTN2,
SDCCAG8, MAP3K2, RALGDS, MEIS2, CACNA2D2, TANC1, CTCF, ACAD10, ETV1, PPP4R3A, USP22, AKAP9, UBR2, CSMD3, SYNE2, GOLGA1, SERINC1, FIG4, STX16, FBXL19, SMURF1, XIAP, ATP9A, ZBTB10, GFM1,
SV2C, RGPD8, UBE2O, UBR5, NLE1, TGOLN2, NUDT16L1, NOVA1, NKAIN2, RAVER2, SMARCB1, PIWIL2, SETX, NARF, TMEM181, SENP3-EIF4A1, PHIP, CDH6, PTPRB, LHX2, MBNL1, TLCD4, RTF1, PITPNM3, ARNT,
ATAD3A, SHB, RNF145, DCTN1, GNAL, ULK2, VWF, CACNB1, ATXN2, FGD1, SPPL3, HECTD4, CRAMP1, ADRB1, HAUS3, PTPRT, FSTL4, NKIRAS1, CEP85L, LRP6, BMPR1B, TBP, TLR5, ERN1, NR1D2,
MROH7-TTC4, PTPN23, CRTC1, ANKFN1, DHX8, GDF7, TUBB4B, STX1B, MAPKAPK5, WDR35, DYNC1LI1, CBX4, RADIL, ACTR3, CD151, ARHGAP5, CLIP4, GJC1, GNPDA2, TLCD4-RWDD3, RAP1GDS1, CA2, LTBP1, NRDE2, FMR1,
SLC4A10, CWF19L2, HMOX2, SPIRE1, RNFT2, PPIP5K2, PDE8A, B3GALT1, TUT4, ZBTB43, WNK1, CITED4, ENSG00000260537, IQSEC2, SH3BGRL2, BCOR, MAPK8, RGL1, GNL1, PDE2A, PLCXD3, DCAF6, ZBTB34, ENO2, HLF,
TPM3, CHD9, GLCE, PICALM, KLHL14, SEMA6A, SAR1A, HPF1, SMAD4, KPNA3, PLPPR5, SDCBP, SLC13A5, TMTC1, RICTOR, RALBP1, ASB8, RBM3, SERINC5, ASPNAT, LMO3, LRPPRC, NDST3, SIRT1, NTRK2,
ADGRL4, ATXN7L3B, CNTNAP4, RALGAPA1, STXBP5L, ENSG00000273398, HEXIM1, XPO4, KDM5B, SNX13, ENSG00000284341, CPD, TIFA, RGS2, TSPAN5, TMPO, FOXP1, MAGEE1, RIMS2, SLC25A22, CEP97, UBXN7, GATA2, CEP170B, MRPL52,
POLR3A, USP7, LUZP1, CUL1, SLCO3A1, PLCL1, ELOVL1, PTPRD, ERLEC1, NKTR, SHPRH, WDR7, ITM2B, SETBP1, SOCS7, HOXC10, RCOR3, PPP2R5C, MSL2, SAMD12, SKI, GPS1, RPRD1A, UBA2, AMOTL1,
NUP85, ATXN7L3, CCSER1, NELFE, MAPK8IP1, NCOA1, GABRB3, KDM7A, NFAT5, RABL3, TMCC1, SPHKAP, KIFC1, HDAC5, MAP1LC3B, MCM6, STIM2, FLRT2, EVPL, TTC4, SPART, RABGAP1, PDS5A, FAM135A, ZHX3,
ZFHX4, UBE2Q2, NF1, UNK, UBA1, CAVIN2, ZNF148, PHF6, IRAK4, AGO3, NOTCH2, PBX1, PPP1CB, DNAJA1, SLC20A2, UBAP2, NDUFV2, ITPKA, GRB10, PPP6R3, AHCYL1, SPARC, ENSG00000258653, MEF2D, TSLIG3B,
DSTYK, ARK2C, MYO9A, YIPF5, DSCAML1, SCRG1, TGIF1, NPAS2, MMD, PCSK2, SLFN5, LZIC, GBF1, TAGLN3, NEMF, HECTD2, LEO1, SOX9, RASA1, GRM3, DCP1B, GOLGA5, ZNF577, SELENBP1, NIPSNAP2,
CEP350, TPMT, KLF15, INTU, FN1, HIPK3, FSD1L, GPR21, CLUH, LRRK2, SYNE1, GAK, SLC41A1, ARL1, ABCF1, HBP1, SPPL2A, THAP10, MMS19, ZNF335, ASAP1, SH2B3, SLITRK3, MORC2, MTPN,
FGFR4, KCNK10, CKAP5, DLG3, RIMS3, SMARCC2, SHISA5, PIM1, MDN1, CDC16, SENP3, RASEF, PPM1H, ANKHD1-EIF4EBP3, PDZD2, NFIX, BRI3BP, NOMO2, BRD1, UNC13B, VCAN, CPEB4, DHDDS, SH3BGRL, TRMT1L,
DIPK1A, SMC1A, ACAP2, ZNF410, HECTD1, EIF4E3, ATRX, DNMT3A, ETF1, RBMS1, DPP8, JARID2, GEMIN5, DST, SYP, GRM5, RBBP5, ARPC5L, SCYL1, HIBCH, STARD7, ENSG00000261732, KIRREL3, CTTNBP2, SDAD1,
DOCK9, CORO7-PAM16, RPS6KC1, ABCC5, CISD2, FBXL14, FAM135B, ZBTB44, TRIM3, RPS21, CHST11, SLC25A24, NUP210, PGAP1, DLGAP3, SDC1, ATP2B3, TESMIN, MRFAP1, ABTB2, SCN2B, EGFR, KALRN, NIPA1, PTK2,
GAD1, PXYLP1, RHBDD1, HIP1, MED17, NME1, DAGLA, FKTN, ENSG00000268107, GRIN2A, ZNF76, TANC2, RORA, RSL24D1, FBXL17, DDX19A, MRPL39, PACS1, ZWILCH, ENSG00000284057, NCOA6, DDX3Y, NAP1L4, FLI1, NUP93,
SPIN1, KLHL7, RRBP1, LRRC4, ZMPSTE24, DPP6, ABHD13, MCF2, CAB39, PCDH1, UBR3, CYFIP2, BIRC2, HACD3, PPM1A, MRPS9, WIPI2, CD9, KIDINS220, FHL1, BAZ1B, AACS, DSCC1, MIA3, CIT,
NEO1, WDR48, BOD1L1, FBXO38, CHMP1B, SLC9A7, ARHGAP32, CDC50A, CLVS2, TRAF4, HOMER1, VMP1, ADCYAP1, CPNE2, NDUFS1, CDH11, MINK1, TIMM8A, DGKB, MTNAP1, TMEFF1, PRPF39, RGPD5, SLK, RNF152,
ATP2A3, XXYLT1, PIK3C2B, ADGRA1, AHDC1, FHOD3, HS6ST3, DUSP28, ATXN10, ZFY, NXF1, TTF1, HNRNPAB, RAD23B, CADPS2, PARP3, KMT2A, NLK, TTC21B, ST6GALNAC5, ENSG00000256500, CXXC4, INSM2, COG1, LIN7B,
MBOAT2, INO80, ARL6IP5, SLC35A3, SLC27A3, HLA-E, HTT, ZFP36, EIF2AK1, LRP4, ATP8A2, MAD2L1BP, CRIM1, ZNF236, SCAI, RASGRF2, BRINP1, PIK3R1, SPCS1, YLPM1, VPS16, PTPN11, SEH1L, SEZ6L2, UTP25,
FBXO11, BRWD3, MANF, ZMYND11, TET3, VPS8, PACSIN1, SORBS1, PAPOLG, PIGT, DCK, FGF12, MARCKS, TGFBR1, PRKCSH, SUCO, SH3BP4, TSPYL4, DNAJC7, BICRA, ZNF654, DNAJB1, ATF7IP, KCNA4, CNOT1,
ZFR, CACNA1A, CREB3L4, RBM25, PRMT2, ITGB1BP1, GSN, ARFGEF2, BTAF1, ANXA6, MAPK8IP3, CDKN2D, HUWE1, ENSG00000286001, PLPPR2, FZD10, MED29, ZNF224, MAPRE2, TRMT61B, MAFG, PTP4A2, ENSG00000273088, ENSG00000250349, WRNIP1,
SLC4A3, CLCN4, PARN, CLSTN3, SYN2, MAP2K1, ST6GAL2, ERMN, RNMT, NBEAL1, SETD1A, KIF5B, RBM4B, TRANK1, BPTF, PTCH1, GPR63, INSM1, MYO1E, PHTF2, APBB3, TBC1D15, SYN3, RASL11B, TAF4,
TSPAN4, ARID2, DICER1, MTG1, NAP1L3, NACA2, LONP2, PPP1R12A, TSPAN7, CAMKV, SLC35F2, ASXL2, C11orf87, KSR2, NRDC, FRYL, FAR1, AFF4, HOOK3, ODR4, USP11, PBXIP1, SYT1, TPPP, SLC1A3,
FUT9, TXLNA, ABCA3, TLK1, MAGI2, SLC18B1, RAD51C, NPAT, SATB2, PIGQ, CCNH, CBX6, SOX11, GTF2IRD1, MN1, ETNK1, LZTFL1, GDE1, SOBP, TRPM7, AFF1, CCT5, CYSLTR2, ZNF605, RPH3A,
BTRC, CDC5L, LTAP1, ZNF536, PDE4B, AVL9, FHL2, DUSP6, PRDM1, ATAD2B, EFTUD2, LOC128125822, POGZ, YWHAB, SERPINE2, SEMA4D, SRSF11, FAT4, EIF4A3, FAM149B1, PSMB10, FAM168B, NADK2, SLC20A1, COQ3,
ENSG00000266086, PIK3R2, SFSWAP, MEX3A, EMC7, ZCCHC14, AK4, SRPK1, GALNT17, DNAJB12, KIF5A, ABR, ARNT2, BMP6, CBFA2T3, CEP126, MEF2A, CRYZL1, MTRR, DCX, APP, DSP, ELAPOR2, ENSG00000285589, ARHGAP12,
UCHL3, JPH1, TNRC6B, CALCRL, MOB4, AFF3, RRM1, SLC6A1, TYRO3, DXO, ADAM33, SHANK2, NUDT16, CCNE2, LUC7L3, IL12RB2, TCF7, PARP2, ANXA2, DGLUCY, STIP1, PPP3CA, CPSF2, OSBPL3, C1orf115,
ATG4C, USP2, TNKS2, ELAVL1, NRCAM, FLNA, NEDD4L, TCF25, NCAM2, PRPF19, TENM3, EDARADD, ZBTB16, ATP6V0C, FAM171A2, ENSG00000276418, LATS1, NCKAP5, FAM219A, IFT80, ANKHD1, H2BC7, CEMIP2, STK32C, LMTK1,
CHN1, SRPK2, CDK13, DZIP3, PCDH7, APPBP2, ACAT1, DLX5, SULF2, ACVR2A, SLC35F3, ZHX2, KCNMB4, VPS11, HLA-DPA1, ZC3H6, INTS2, GRIN2B, FOXN3, ECPAS, FLT4, CRBN, DLC1, TMEM196, RRP7A,
LYPD1, MON2, GNAQ, SLITRK2, SRM, USP20, AMOT, AGT, NBAS, PIP4P1, REV1, TET2, RNPS1, TUBGCP5, SEC11C, TJP1, CALCOCO1, ATRN, FBXO45, AP1B1, RAC1, CD2BP2, DERL1, KLF9, LEMD3,
H3C6, BAIAP3, ADIPOR2, ELOVL5, MAN2A2, UBTD2, ANKRD44, FERMT2, GPHN, SEC62, SPATA2, CIDEA, RPRD2, NOMO1, RAPGEF4, RIOX1, NAA15, GATA3, MAP4K4, RPS16, ZMYM2, RNF2, H2BC13, TTLL7, ATG10,
PGAP4, AKAP8L, PAPOLA, SRSF4, EGR1, CNST, B4GALT2, PHF24, PPP1R21, G3BP2, NUCKS1, NMNAT2, TTF2, GNPDA1, KAT6B, RC3H2, PTPRC, COG3, PLK2, RCN2, NDUFA10, EMSY, MAST4, DIDO1, ENSG00000285827,
CUL3, AKAP6, ORC6, ST13, ENSG00000289766, KCTD7, GSG1, PSMD3, GMPS, BLNK, S100A10, PGM1, SEC31A, ACSL1, AFG3L2, CTIF, PEPD, OTUD5, ENSG00000261915, PCMTD1, SDC4, COL11A1, EP400, QSOX1, FNBP1L,
ATF4, CA11, PPM1K, GPS2, ZNF841, COL16A1, MOSPD2, ICMT, EPS8, NCBP1, SCN3A, GORASP2, SSRP1, DMXL1, VPS35L, GABPA, ARL8A, GRIA2, TUFM, IGFBP2, BCL2L1, LAMB2, WDFY3, RAPH1, ZEB2,
ARX, USP9X, AAK1, SIK2, IGF2R, CYLD, TAB3, PCF11, LRRC34, TRRAP, GSK3B, MAPT, VSTM2L, RPL7, NCOR1, RGPD6, SLC35F1, UNC5C, SNCA, PDHB, RIC3, GPR37, FAT3, SIRT3, DGKD,
ME3, DNAJC13, PTPRM, HDAC8, ELAVL2, ENSG00000260272, PDIA4, PSMA4, CXADR, COPS3, PRKAR1A, ACAP3, PRDM2, PLXNA1, KDM4B, CACNA1B, SEMA5A, USP33, HEPACAM, SLC41A3, PLS3, CACNG8, HDHD2, MAP7D1, RBFOX1,
NPAS3, VLDLR, RALYL, RASAL2, ARHGAP39, ARHGAP42, SNX2, UBE3A, INPP5A, MYRIP, DARS1, PHYHIPL, AKAP1, SYNJ1, LGR5, DLGAP5, PCSK1, ENSG00000272921, AP3S1, XRN2, PPP1R16B, TTC9C, SIPA1L1, KCNJ6, ITPRIPL2,
TSC2, PPP4R2, COL24A1, USP14, PTPRN, MRPS27, OGFRL1, TMEM167A, LSM14B, EDIL3, ATRNL1, UCK2, SUPT16H, PECAM1, R3HDM1, PSMB2, TCF7L2, TGFB2, CACNA1D, TOB2, AKIRIN1, NT5DC3, PURA, SPTBN2, KDM3B,
ENSG00000285547, UBE3B, ZNF516, DNAJB9, ATP6V1G1, FAM168A, MRPS12, PSME4, MDH2, ZDHHC17, LRRTM3, GPC1, LMBR1, SH3GL2, EDC3, MOBP, FRAS1, PLEKHA5, FRS2, CACNG7, PJA2, OSBPL6, CLSTN2, KIF1B, KMT2D,
ZYG11B, EDEM3, RGS17, INTS7, DIP2A, MYCBP2, AGAP1, PLXNA2, WSB1, RBM14-RBM4, NR3C1, MMUT, KLF7, PREX2, TRPC4AP, OSTM1, RAB18, ANKRD28, PRRC2B, RAPGEF5, PLCB4, TSNAX, CDV3, FYCO1, DOP1A,
PIAS1, SENP6, PDGFRA, CEPT1, BIRC6, NBEA, KLHL8, DYNLL2, FMNL2, SYT16, ANK3, JPT2, ADARB2, PDE1B, SEMA3G, KIF5C, LRBA, VAC14, DDHD2, CTTNBP2NL, SMARCA4, TP53INP1, LONRF1, MEGF9, PCNX4,
ENSG00000288637, IL6, THSD7A, DLG1, ARHGAP6, CYFIP1, GATAD2B, SUN1, PAPSS1, RBM39, KIT, TOMM20, NUDT3, RBM17, PHACTR4, SCN2A, LDLR, ENSG00000258465, ACVR2B, SLC1A2, ACSS1, BMERB1, ELL2, EXOC5, LRP1B,
KATNB1, ATP13A2, ARCN1, SBK1, SCIN, PHF13, MB21D2, NCEH1, MAP2, AP2A1, SMARCAD1, LRRC7, DMXL2, PAK3, RPS10-NUDT3, PLXND1, YTHDC1, ENSG00000256825, FBXO42, RHOBTB3, DYNLL1, ENSG00000284820, ELOVL7, ENSG00000270299, HERC2,
SLC9A6, RAB6A, LARP4B, LINS1, C6orf132, PCDHA4, CYYR1, VPS13C, PTEN, RSL1D1, ZBTB33, SOX8, TCFL5, NAB1, CCDC88A, CIRSR, PSD3, API5, PPP1R3F, TUBA1A, TSHZ1, SPCS2, DLGAP1, PRKX, CELF4,
MORC3, ZFAND5, MSANTD3-TMEFF1, ZNF436, VWA2, SESTD1, KDSR, PTPN1, ZNF699, CXCL14, DPP10, RFC1, INTS1, AUTS2, NHLRC2, CNKSR2, SLC9A2, PKP4, RASGRF1, SBF2, EHMT2, CACNB2, LGALSL, ARID3A, RBPJ,
PRRC2C, MMGT1, VAMP2, DYRK4, CHORDC1, NEDD9, CNEP1R1, FNIP1, TAB1, ADCY3, KIAA1217, DCHS1, CCDC6, MAP3K5, SART3, GANAB, LY75-CD302, CDC42BPA, NADSYN1, H4C3, KMT2C, EMILIN3, SRGAP3, IQSEC1, KCNT2,
ZFC3H1, OLFM1, RBM24, KCNQ3, BACH1, TOMM6, UBA5, TRIM2, SEC63, ARF3, ECRG4, PROSER1, TUBB2A, KAT6A, NDUFS8, PUM2, KCND3, RELCH, SESN3, BCL6, TPST1, EFNA3, NPHP3-ACAD11, PIK3CB, TARDBP,
PCLO, SH3BP2, USP5, DPYSL5, GAB2, SNAI2, SOS2, CUL4B, BTG1, RASA2, CACUL1, ZNF507, ACAD11, ACTN1, DKK3, PREPL, EPB41L4B, NDUFA8, SAMD4B, UHMK1, OR2L13, ZNF804A, LPIN2, RNF168, POLR3D,
NPTX1, GOPC, MRTFB, E2F4, KHK, SGIP1, NDRG2, PPP1CC, RHOT1, TMEM101, HIC2, SMOC1, IP6K1, ZMIZ2, TEKT2, CSNK1A1, RBM12, INSIG2, GGNBP2, PTCD3, PPWD1, ZNF354C, HS6ST2, CADM2, MTRF1L,
SMC5, SLC6A17, NRIP1, SYNGAP1, KCNMA1, SLC6A15, IPO5, SPRY2, B4GALT6, ASCC3, EXOC6B, MBD1, RAP1GAP, BCAS1, PPP6R2, PALS1, XRCC5, SLITRK5, APOC4-APOC2, MTMR12, SYNPO2, RABGAP1L, SELENOT, KLF3, AKAP13,
BTBD8, GPM6B, PRKCA, PCM1, TSPAN15, ACSL6, ZBTB5, PCCA, ENSG00000261611, TIAM1, EIF4G3, SLC5A3, UNC5D, MDH1, ZNHIT6, KCNH1, SERPINE1, PEX5, PTK2B, ANKRD12, NUDT4B, UBE2F, CCAR1, ARHGAP44, NELL2,
PRICKLE1, NCKIPSD, UGP2, HERC1, TIMP2, DAB2IP, PTPN12, IGBP1, SLC30A1, RTN3, CYP26B1, RNF24, INPP5F, ARFGEF1, B4GALT5, NKRF, COPA, OPCML, OGA, TP53BP2, AGPS, RBMS3, SEL1L3, DCP1A, CADPS,
ATP11B, GNG12, LTN1, ZNF609, CD24, DENND11, PALS2, GPC4, KCNH7, GABRA1, VWA8, CDK14, RNF13, MAT2A, NDRG1, SPATA6, IQCE, DPY19L3, XRN1, ZDHHC7, UBE2G1, RBM12B, PHF2, INSR, PPTC7,
ZC3H15, FYN, SLC24A2, NCDN, MMP16, ACACA, SMARCC1, AQP1, MYLIP, GAN, RBFOX3, OLFM3, CRISPLD1, TENM4, TES, BSN, DOCK1, H2BC4, PRICKLE2, NUP153, GLRA2, ZCCHC24, RBPMS, KCNJ9, ASB13,
ADGRL1, KDELR1, SPEN, ZNF268, FOXO3, PLB1, ATAD1, SLC9A1, CPEB3, CAPRIN1, ENSG00000268173, PSEN1, KCNA3, FIGNL1, JADE1, SORL1, PNLIPRP2, DENND4A, ATP2B1, FAT1, ENSG00000285837, EPG5, IGSF8, THUMPD3, RNF130,
CREBBP, LGR4, TM2D1, PCGF5, STAMBP, THBS1, RIMS1, KIAA0513, SPTAN1, ADD3, ZBTB17, RBBP7, GABRA3, TMEM33, SARS1, TSGA10, GOLM2, MEIS3, MRPL42, ITPR1, CDYL2, PTPRN2, SNIP1, AMER2, ENSG00000285542,
KIF3A, RNF19B, PNMA1, HADHA, IL6ST, SLC25A16, VPS13D, MCM9, BRAF, LY75, KHDRBS3, ENSG00000285245, SEPTIN7, ATXN7, SOS1, NFYA, DBN1, ANK2, PPP2R5A, UQCRC1, CP, ZNF608, PRLR, IMPACT, TMF1,
RAI1, ZNF189, MYO16, NEK9, FLRT3, GDI1, PCDH8, TRA2B, SMG8, HSPH1, UBQLN1, BDP1, DAAM1, CGRRF1, ITGAV, TLCD5, TBC1D14, HIVEP2, CREBRF, SPAST, JAK1, OLFML2B, SLC4A7, FEN1, JAM3,
SIPA1L2, DDX42, GNA13, CTTN, MAGED1, USP53, AGAP2, RFX7, EML5, ECT2, GARRE1, DTNA, SNN, ROCK2, ABCA1, SEPHS1, PRR15, DHX15, RGP1, EPS15L1, SRXN1, DAP, DGKH, RNF214, PLEKHO2,
RAB11FIP4, NAPG, SMARCA2, MEF2C, AP2A2, FAM131B, ZNF704, IPO9, MACF1, TLN1, AGRN, TFAP2C, SLC38A9, SRRM4, ATP6V1C1, CNNM1, GNAI3, HSPA4, DYNC1I2, LRIG1, TRMT11, STXBP5, GABRB2, NFE2L1, CLEC14A,
LARS1, RAB3A, KCNS2, CAMK2B, TRIM28, DCAF8, MAP2K6, LANCL1, RAD50, GUCY1A2, SRSF3, IER5, TMOD3, CASTOR2, SERINC3, SUSD4, FEM1C, SASH1, MTDH, PRKDC, PKD1, NUP155, CDC27, TM4SF1, REEP1,
ABCG1, FRMPD3, CEP250, ZNF365, SLC25A3, SHANK3, SEZ6L, CHD6, SCN1A, MXI1, PLPPR4, LRRN3, HSPG2, ERLIN2, TMEM248, RB1CC1, CREB3L1, BLZF1, TBR1, MACIR, TNPO1, RPS6KA2, TSLIG2, PRRG1, USP21,
CTSZ, FBLN2

Targets supported by HITS-CLIP, PAR-CLIP (179):
ACTB, ADNP, AGFG1, AGO1, AGPAT5, AMBRA1, ANKRD52, AP1G1, ARAP2, ARHGAP1, ARHGEF17, ARHGEF3, ARID1B, ARID5B, ARIH2, ATG9A, ATL2, ATN1, ATP2A2, ATP5PB, ATP6V1E1, BACH2, BAP1, BBX, BCL11A,
BCL9L, BLTP1, BRD4, BTBD7, CABIN1, CALR, CAMK2A, CAMTA2, CAND1, CAV1, CCNT2, CDS2, CELF1, CLOCK, CLPX, CLSTN1, CLTC, CMIP, CNOT6, COPS8, COQ10B, CORO7, CPSF7, CS, CSMD1,
CTR9, DARS2, DDX6, DHX30, DLST, EEF2, EFR3A, EI24, EIF4G1, EP300, EPC2, ESD, FBXO21, FBXO28, FUBP1, G2E3, GDAP2, GIT2, GLRX2, GRINA, HIVEP1, HMGB2, HMGCS1, HNRNPA0, HNRNPA1,
IFT140, IGF1R, IRF2BP1, JMY, KAT8, KBTBD2, KDM6B, KLF10, KLF11, KPNA1, KPNB1, KRTCAP2, LARP4, LIFR, LMNB2, LNPEP, LYN, LZTS2, MAPK6, MARK1, MBNL2, MED1, MED13, MKNK2, MTCL2,
MTMR3, NACC2, NCOA3, NETO2, NFATC3, NFIA, NR2C2, NR4A1, NUFIP2, OGT, PDE1A, PDE3A, PDE7B, PLAA, PLEKHM2, POP4, POU2F1, PPIG, PPP2R2A, PPP4R1, PRPF8, PSMB4, PTBP2, PTPN4, RAB23,
RAB5B, RAB5C, RAB7A, RANBP2, RBFOX2, RBM10, RBM27, RHOB, RNF139, RSF1, SEC24C, SEC61A1, SETD5, SF3B1, SGMS1, SHOC2, SKIL, SMG1, SOCS5, SON, SPRED1, SPRED2, SSH2, STK4, TAOK1,
TBL1XR1, TIAM2, TLE4, TRAP1, TRIB1, TRIP11, TSPAN3, UBAP2L, UBE2E2, UBE3C, UBN2, UBR1, UBR4, UBTF, USP47, VKORC1L1, VPS36, VPS4B, WDR6, WEE1, ZBTB4, ZBTB7A, ZBTB7B, ZFHX3, ZMYND8,
ZNF12, ZNF207, ZNF451, ZNF644

Targets supported by HITS-CLIP, qCLASH (4):
- GYG1 (glycogenin 1)
- DDX17 (DEAD-box helicase 17)
- FASN (fatty acid synthase)
- H2AZ2 (H2A.Z variant histone 2)

Targets supported by PAR-CLIP (419):
ABHD12, ABHD14A-ACY1, ACYP1, ADAR, AKAP17A, AKT2, ALDH18A1, ANKRD42, ANKS1A, ANLN, ANP32B, ANP32E, AP3S2, AP5B1, ARF5, ARID1A, ARL6IP1, ARPP19, ASTE1, ATP5F1A, ATP5F1B, ATXN7L2, B4GALT1, BAG3, BCLAF1,
BICD2, BID, BMI1, BMP2, BNC2, BNIP1, BRSK2, BSDC1, C21orf91, C2orf68, C6orf136, C6orf62, C8orf33, CA12, CALM2, CALM3, CBX3, CCDC127, CCDC86, CCNB1, CCNI, CD164, CD81, CDC40, CDC73,
CDK4, CDKN1A, CENPF, CEP152, CEP83, CFAP263, CHAMP1, CHMP2B, CHMP7, CIAPIN1, CILK1, CKS2, CLINT1, CLN5, CMTR1, COPB2, CPS1, CRY1, CRY2, CSNK1G3, CSRP1, CSTB, CTDSPL2, CUL4A, CXCR4,
CYB5R1, DAXX, DCAF7, DCP2, DCUN1D1, DDA1, DDOST, DEGS1, DENND1B, DENND4B, DEPDC5, DESI2, DHX33, DMAC2, DNAJA2, DNM3, DOCK4, DUS2, DUSP5, DYNLT3, EARS2, EDC4, EDEM1, EDRF1, EIF1,
EIF2B4, EIF2S3, EIF3E, EIF4B, ELFN2, ENO1, ENSG00000260836, ENTR1, ERH, ETV5, FBP1, FBXL16, FBXL5, FERRY3, FLAD1, FNBP1, FOS, FOXJ3, FOXN2, GAB1, GABPB2, GDA, GOLGA3, GOLGA4, GORASP1,
GOT1, GOT2, GPATCH8, GRSF1, GRWD1, GSE1, GTF3C2, GTF3C4, H2BC10, H2BC11, H2BC17, HAPSTR1, HCCS, HDGF, HEBP2, HERPUD1, HMGA1, HMGB1, HMGN3, HMGXB4, HSP90AA1, HSP90AB1, HSPA5, HYCC2, ICOSLG,
ID3, IL21R, IMPDH2, INO80E, IRF9, IRS2, ITGB8, JMJD1C, JUND, JUP, KCNH2, KCTD2, KIAA1191, KLF5, KLHDC10, KLHL21, KLHL28, KPNA2, KRT18, LARGE1, LARP1B, LCOR, LDHB, LDLRAD3, LETMD1,
LIMK2, LPP, LRCH3, LTBP3, MAK16, MAP2K4, MAP3K7, MARCHF5, MARCHF7, MARS1, MCL1, MDM2, MEAF6, MED26, MID1, MIER3, MITF, MLEC, MOB1A, MPP2, MRPL20, MRPS2, MRPS35, MSRB3, MT1E,
MTUS1, MTX3, MYL12A, NCS1, NDEL1, NDUFA5, NDUFS3, NFKBIB, NGLY1, NHSL1, NIP7, NIPBL, NOL6, NR1H2, NRAS, NSD1, NUAK2, NUP98, ODC1, ONECUT2, OSBPL1A, OXSR1, PAICS, PALM2AKAP2, PANK3,
PCID2, PCSK6, PDE12, PDE4D, PDE7A, PERP, PES1, PFN1, PGK1, PGM3, PHAF1, PHF12, PI4KB, PIAS2, PIP5K1C, PKM, PKNOX1, PLAG1, PLAGL2, PNISR, PNPO, POLR2A, POLR2L, PPARGC1B, PPP1R12C,
PPT1, PRC1, PRCC, PRKAB2, PROSER3, PRPS1L1, PRSS23, PSMB5, PSMD2, PTBP1, PTPN2, PTPRK, PUM1, PURB, PUS10, PUS7L, PWP2, PYCR2, PYGO1, PYGO2, QKI, RAB11FIP1, RAB11FIP2, RAB14, RAB9A,
RAD21, RAP2A, RARA, RASSF3, RAVER1, RBL2, RBM26, RBM47, RELL1, RERE, RETREG1, RFWD3, RGS16, RIMOC1, RLIM, RNASEH2B, RNF103, RNF111, RPA2, RPL27A, RPL38, RPLP2, RPS19, RPS24, RUVBL1,
RXRB, RYBP, SACK1H, SACS, SAMD8, SATB1, SCAMP3, SCD, SDE2, SEC23B, SESN2, SETD6, SETD7, SF3B3, SHARPIN, SHLD2, SHMT2, SIAH2, SIGMAR1, SLC12A7, SLC16A1, SLC25A36, SLC25A39, SLC25A44, SLC35A5,
SLC38A1, SLC7A11, SMG7, SNRPD3, SNRPE, SOX4, SP2, SREBF1, SSBP3, SSH1, ST14, STK40, STRN3, SWAP70, SYNRG, SZRD1, TAF7, TAOK2, TARBP2, TASOR2, TCF12, TCF24, TEAD1, TERF2, TFDP1,
TIMP3, TK1, TM2D3, TM9SF3, TMCO1, TMED4, TMED5, TMEM64, TNFAIP1, TNFAIP3, TNFRSF12A, TNKS, TNRC18, TOB1, TRAM2, TRAPPC10, TRIB3, TRIM11, TSKU, TSPAN6, TUBA1C, TULP4, TUSC2, TXNRD1, UBA6,
UBE2D2, UBP1, UCHL5, UCP2, UFM1, UGCG, UGT8, USP31, USP34, USP6, UXS1, VANGL1, VCPIP1, VMA21, VPS35, WASF2, WDR26, WDR82, WFDC1, WTAP, XPO1, YARS1, YTHDF1, YTHDF3, YWHAZ,
ZBTB24, ZBTB38, ZDHHC3, ZFP91, ZMYND19, ZNF217, ZNF229, ZNF280B, ZNF35, ZNF367, ZNF431, ZNF462, ZNF506, ZNF623, ZNF680, ZNF717, ZNF792, ZNF800, ZNF805

Targets supported by PAR-CLIP, qCLASH (1):
- ARL8B (ARF like GTPase 8B)

Targets supported by qCLASH (5):
KCMF1 MAT2B QNG1 REXO2 COX7B
